CSDC2 (cold shock domain containing C2)
Homo sapiens, ChIP-Atlas target genes

Method: ChIP-seq peaks within 5 kb of the transcription start site, averaged over public experiments; at most 1,000 genes are listed

Genes ranked by mean peak score (794):
ZNF367, NPAS4, HTR5A, MTRNR2L1, P4HB, HOXA13, DUX4, BMAL1, CFLAR, UBE3C, ARID4A, STAP2, MPND, CPLX2, HOXB5, HOXB3, IQSEC3, FRG2C, XKR6, PGP, BRICD5, PRAC2, PRAC1, HOXB13, PDE4A,
IKBKB, RAB37, CYB5R4, SUMO3, SNF8, FGGY, SUMO2, AP3M2, SAMD9L, UBALD2, FAM24A, NKX1-1, TSLIG1, RBBP4, XKR7, HM13, ZBTB14, INSM2, ADGRB3, UCKL1, CABIN1, GJA10, SNRPN, KPNB1, DOLPP1,
CCDC124, RAB11B, SNAP25, SLC39A3, MYCL, HPCA, PLEKHF2, SMARCB1, RALGDS, CALCOCO2, RTBDN, AKR1E2, PPP5D1P, CALM3, USP31, TYW2, WDR74, LEPROTL1, RNF130, BARHL1, UBXN2A, GAA, CNOT1, AP2A2, USHBP1,
BABAM1, TBL1X, FRG2, FEM1A, ALG6, KCNH7, ADK, MEF2C, TMEM278, ANKRD65, ST3GAL2, NFASC, POLR2J3, PANK4, HES5, NOP53, CHMP3, GTPBP6, NR3C1, KCNK12, TRMO, SNX12, TM2D2, ADAM9, SST,
EPHA10, CHGB, SIRT4, GALM, ATP9B, SEC24C, SRRM3, CHD4, PRAF2, LIN28A, CXXC1, DLGAP3, DNAJB4, FAM163B, NAPEPLD, ZKSCAN7, SKA2, PRR11, TEAD1, LEMD2, IFRD2, FCHSD2, PRPSAP1, BTBD9, KDM7A,
TMEM107, SRP19, CCDC88A, STX12, C1orf174, TAX1BP1, STAT3, MRPL3, ANAPC10, ABCE1, UNK, TTI2, XG, PTP4A3, COXFA4, CCN1, SULT2B1, ANKS6, NEK3, METTL3, ZNF783, DNMT3A, RYK, L1CAM, IKZF2,
CLPX, TSTD2, NCBP1, PRMT3, UBE2E2, SMARCA4, SLK, DHX40, KAT5, MPV17L2, BAX, SKAP2, CYREN, PMS2, AIMP2, SLC37A3, GTF2H4, CPNE9, COL23A1, TPH2, KAZN, FLYWCH1, NR1H3, ACP2, BRWD1,
PRC1, SCG3, MPZL3, LARP1B, CDIP1, ZFP37, RUFY1, RABEP1, SPAG9, CLPB, RABGAP1L, MIER1, MAPKAPK5, CPNE4, TGFB1I1, RNF227, SNX19, CPPED1, SRSF6, UBE2E3, NFE2L1, FOXS1, CCDC200, MLLT10, YEATS2,
LAMP1, PIP4P1, RBM14-RBM4, RBM14, MAZ, IMPACT, CPEB2, PTPN6, C12orf57, NUDCD3, ALDH3B1, BLOC1S4, YTHDC2, ESYT2, KICS2, ATG9A, ANKZF1, USP30, SVOP, DYNLT4, NPRL2, CYB561D2, BTBD19, PCBP3, EGR1,
LDAH, ARHGAP28, LUC7L3, FASN, COPS6, ZNF518A, CELF6, C1orf74, RAB7A, NBPF1, NMNAT2, PDAP1, BUD31, PDE1C, H3-3B, C2CD5, XPO6, RFX1, SCRT2, FBXL5, ZNF484, SYP, PCSK1, ALK, AKR1A1,
ADAM23, ZNF350, ERCC1, SLC35A4, BANP, APBB3, SEH1L, PPP2R2D, HEXA, TM9SF4, LUC7L2, FMC1-LUC7L2, FMC1, ZCCHC7, TIPRL, CBFA2T2, PABPN1, MTRNR2L2, MSH3, JUP, DHFR, ZNF3, PTPRN, TCEA2, GSPT1,
RPP14, HTD2, NCOA5, HSPA9, SMARCD2, PUM3, PSTK, GNB1, RYBP, EEF2K, ABCC10, PPP2R3B, GPR158, AIG1, UTP11, BTBD3, H2AC16, H1-5, ZNF547, TRAPPC2B, PGGT1B, CALCOCO1, WTAP, SOD2, KHSRP,
RANBP2, PPM1G, BEST3, TRIM44, RPL31, PPFIA4, NGDN, ARIH1, ZBTB35, MED23, IBA57, DDX1, SRRT, ING4, CHMP4B, SMIM17, CLSTN1, USP28, TNFAIP1, IFT20, CDK5RAP2, SDHAF3, NRBF2, MELTF, DYNC2I2,
CAPN15, LCOR, ABCA3, TEX14, RAD51C, OAZ1, DDX23, NUDT18, GLRA1, ZCCHC4, VPS29, RAD9B, B3GAT3, AMN1, MAPK8IP2, LHFPL4, IGFBP3, VPS35L, NOXO1, GFER, TOLLIP, KCNAB3, CNTROB, SEC13, BIRC2,
AVPI1, VWC2L, HES3, DAZAP1, APBB1, MSL2, DHDDS, CHCHD2, SRRM2, GNG3, DGCR8, BSCL2, ATP5F1E, SFT2D2, LRRC37A3, ALKBH3, SMDT1, LHFPL5, TMEM185B, ENO1, ZNF830, ZNF512, SPTAN1, LEMD3, DRGX,
CCT6B, PKD1L2, SLC9D1, SFXN1, DRG2, DCUN1D2, UFD1, SRF, SLC30A5, CTXN2, CDC45, SPATA9, SLX4IP, RHOBTB3, PRKCSH, MKKS, ODAD3, ZFYVE27, TEDC1, GSTA4, CRIP1, SERPINF1, PSMG3, NRSN1, FOXF2,
E2F6, CTBP1, AP2S1, ZNF615, ZNF280D, IFT56, TPGS2, PSMF1, MARCHF11, TRPM7, STK25, SLC25A13, NRDE2, NEK9, GPAT4, FAAP20, RAB3C, SMPD2, PPIL6, CALR3, C19orf44, ZNF821, TSEN54, THUMPD2, MME,
CASKIN2, ATP5MF-PTCD1, ATP5MF, ZNF337, SPG11, RBM42, OPRM1, NELFA, C1orf159, BRD2, ANKHD1-EIF4EBP3, ANKHD1, PCID2, MRPL58, GNB2, CUL4A, TOR1A, SZRD1, PSMD9, PEX3, MAPT, IFT57, HPD, CFAP206, ADAT2,
WBP1, URGCP, UBE2D4, TTC14, RSAD1, INO80B, CYCS, CCS, CCDC87, ATL3, POLR1H, LZTR1, DCP1A, SRP68, PRCC, PEX5L, MARCHF8, MARCHF4, GALR2, ANK1, ACSF3, RPS7, MGA, KLHL12, INTS2,
CTDP1, CCDC125, APOLD1, RHBDD1, POLE4, OLFM3, LSM14A, FAM168B, DDX10, CHST10, UBE4A, MRFAP1, MICOS13, HSD11B1L, SECISBP2, RUVBL1, GPX1, GDAP1, XTBD1, WDR7, POLD2, CASC3, AGK, TRAK1, CCZ1,
CALM1, TPRKB, SFSWAP, DCSTAMP, COX16, CARS1, USP42, MAK16, HACD2, FRA10AC1, CNTNAP5, ZNF598, ZFP3, SPATA2L, RDH5, NADK2, MCOLN1, LRRC59, ITGA7, HERC6, CRBN, CLTB, CCDC169-SOHLH2, CCDC169, BLOC1S1,
TCAIM, SYTL3, SLC8A2, RNF187, LEKR1, ITGB1BP1, IER3, FLOT1, CPSF3, BICD2, DCK, PPM1E, SOAT2, POR, IGFBP6, DRAM2, DISP1, CEPT1, AP3S2, ZNF77, ZC3H11A, ZBED6, SRSF4, SCYL3, EIF3F,
ALG10B, ZC3HC1, SF3A3, HUS1, TK1, TEX46, SYNGR4, SOAT1, NAGPA, MINDY3, KDM1A, HBQ1, HBA1, CRADD, SUPV3L1, PPIA, ATP5MC2, TSNAXIP1, TBC1D17, SPART, SLMAP, RANBP10, PLEKHM3, CCNT1, ARL2BP,
AKT1S1, ADO, USF1, UBAP2, TXNDC15, SMAD2, RPP38, PPM1M, PNPLA4, DUS1L, ZNF182, SPACA5B, SPACA5, PPT1, MINDY2, KRT8, KRT10, GSX1, EIF4H, EIF3B, CCNL1, UNC80, TPBGL, STX4, RPL37,
AHCYL2, ZNF770, UGT1A1, SEC14L1, MICU2, DSTYK, CELSR3, USP9X, UFSP1, UBE2V2, PTBP1, PGLS, ORMDL3, KRT80, BAIAP2, ACHE, UQCC1, TMEM184A, SCRN1, MRPS33, MELK, GSKIP, FNBP4, FBXW11, CRH,
COLEC11, PEX39, ATG2B, ZNF221, PSG1, NDUFS7, MVK, MANBAL, TES, SLC39A13, RPS29, PSD, KIFC1, GET4, FBXL15, CRYGN, CANX, PHF23, PAMR1, FBF1, DVL2, CC2D2A, ZNF558, TEX38, SSUH2,
PRKAG2, PPIP5K1, MTERF1, INTS5, HEPN1, COA7, CKMT1B, ATPAF1, ZNF524, ZNF420, ZNF335, ZNF181, WDR90, TRA2A, TEX30, PCLO, NDUFAB1, KANSL3, FIZ1, FER1L5, CUTC, COX15, CGGBP1, C3orf38, C16orf46,
RAD23A, PXMP4, MRTO4, MRPL4, IDH3B, HSP90AA1, EMC1, DNAJC6, DNAJC24, DCDC1, BCAS4, SSBP1, SRA1, RNF220, LARS1, ISG20, ALDH3A1, TTC4, NAMPT, FXN, FOXK2, CDK5R2, THUMPD3, SRSF7, RPS14,
DRAM1, DEDD, UPF1, SRFBP1, SQSTM1, PHF3, C17orf58, ZNF331, PNPO, NNMT, IWS1, ALG13, PARP2, METRNL, ZNF81, ZC3HAV1L, ZBTB38, SCAMP4, ADAT3, ZNF84, SIK3, KDSR, GALC, ATXN2L, UMPS,
RABGEF1, NUP205, NPIPB9, NMT1, DCAKD, CYSLTR2, CNPY3, ZMYM5, WDR37, SELPLG, MAPRE3, ANKRD13C, ZBTB20, SLC7A6OS, PRMT7, PAFAH2, CIZ1, CCL26, BMS1, ACTL6B, AARS2, TMEM222, PDE12, THBS4, SYT4,
SLC35E2B, SLC33A1, MTX3, INSIG1, CDK5RAP3, SCAMP3, AIP, TBC1D15, S100A2, MEST, CHAMP1, THOC1, WDR87, SIPA1L3, SAE1, RNF6, SLC25A33, CCNC, ABRAXAS1, TRNT1, SRD5A3, RPS6KC1, THADA, GTF3C6, ZNRF2,
TARBP1, TPK1, SCGN, BIRC5, AGBL3, TMEM145, KRR1, TBL2, RRN3, SLC25A12, ZNF302, RHBDF2, SNX5, MGME1, DLD, ZNF232, USP6, KDM4C, SMPD3
